Structure: P5
Species: Caenorhabditis elegans
Database: Alliance of Genome Resources curated wild-type expression
Description: The fifth (count from anterior-most) of twelve postembryonic blast cells for ventral cord motorneurons, ventral hypodermis, vulva, male preanal ganglion; ventral hypodermis in L1.
Identifier: WBbt:0006774
Parent terms: is a ventral cord blast cell

Genes expressed here (33):
- apr-1 (Adenomatous polyposis coli protein;Adenomatous polyposis coli protein-related protein 1): (Nematoda Life Stage, immunohistochemistry) PMID:10766743
- ceh-20 (Homeobox protein ceh-20): (Nematoda Life Stage, in situ reporter) PMID:15750187
- cul-2 (Cullin-2): (Nematoda Life Stage, immunohistochemistry) PMID:10587644
- cye-1 (G1/S-specific cyclin-E): (Nematoda Life Stage, immunohistochemistry) PMID:12606285
- daf-12 (Nuclear hormone receptor HR3;Nuclear hormone receptor family member daf-12): (Nematoda Life Stage, in situ reporter) PMID:10859169
- daf-3 (Smad protein daf-3): (Nematoda Life Stage, in situ reporter) PMID:9334330
- dpy-19 (C-mannosyltransferase dpy-19): (Nematoda Life Stage, in situ reporter) PMID:11023868
- dpy-7 (Cuticle collagen dpy-7): (Nematoda Life Stage, in situ reporter) PMID:9121480
- dre-1 (F-box domain-containing protein;F-box protein dre-1): (Nematoda Life Stage, in situ reporter) PMID:17336909
- egl-18 (Putative transcription factor egl-18): (Nematoda Life Stage, in situ reporter) PMID:14975731
- elt-3 (Transcription factor elt-3): (Nematoda Life Stage, immunohistochemistry) PMID:10191044
- ets-4 (Transcription factor ets-4): (Nematoda Life Stage, in situ reporter) PMID:11175356
- hbl-1 (C2H2-type domain-containing protein;Hunchback-like protein): (Nematoda Life Stage, in situ reporter) PMID:9917360; (Nematoda Life Stage, in situ reporter) PMID:12737800
- hlh-3 (Helix-loop-helix protein 3): (Nematoda Life Stage, in situ reporter) PMID:18586090
- let-502 (Rho-associated protein kinase let-502): (Nematoda Life Stage, in situ reporter) PMID:10208747
- let-70 (Ubiquitin-conjugating enzyme E2 2): (Nematoda Life Stage, in situ reporter) PMID:8670823
- lin-14 (Protein lin-14): (Nematoda Life Stage, immunohistochemistry) PMID:2922060; (Nematoda Life Stage, immunohistochemistry) PMID:1916265
- lin-39 (Homeobox protein lin-39): (Nematoda Life Stage, in situ reporter) PMID:16782085; (Nematoda Life Stage, in situ reporter) PMID:16412617
- lpr-1 (Lipocalin domain-containing protein;Lipocln_cytosolic_FA-bd_dom domain-containing protein): (Nematoda Life Stage, in situ reporter) PMID:19269285
- mel-11 (cGMP-dependent protein kinase interacting domain-containing protein): (Nematoda Life Stage, in situ reporter) PMID:10208747
- nhr-25 (Nuclear hormone receptor family member nhr-25): (Nematoda Life Stage, in situ reporter) PMID:10772806
- nhr-40 (Nuclear hormone receptor family member nhr-40): (Nematoda Life Stage, in situ reporter) PMID:16920335
- pax-3 (Paired box protein 3 homolog): (L1 larva Ce, in situ reporter) PMID:26953187
- plx-1 (Sema domain-containing protein): (Nematoda Life Stage, in situ reporter) PMID:11959816
- psa-3 (Transcriptional coregulator psa-3): (Nematoda Life Stage, in situ reporter) PMID:16824957
- qua-1 (Protein qua-1): (Nematoda Life Stage, in situ reporter) PMID:16502424
- ref-2 (Zinc finger transcription factor ref-2): (Nematoda Life Stage, in situ reporter) PMID:17244357; (Nematoda Life Stage, in situ reporter) PMID:23586691; 1 more
- unc-40 (Netrin receptor unc-40): (Nematoda Life Stage, in situ reporter) PMID:8861903
- unc-6 (Netrin unc-6): (Nematoda Life Stage, in situ reporter) PMID:20382828; (Nematoda Life Stage, in situ reporter) PMID:8562088
- unc-73 (CRAL-TRIO domain-containing protein;DH domain-containing protein;Rho guanine nucleotide exchange factor 26;Triple functional domain protein): (Nematoda Life Stage, in situ reporter) PMID:16140983; (Nematoda Life Stage, in situ reporter) PMID:9529254
- unc-83 (KASH domain-containing protein;Nuclear migration protein unc-83): (Nematoda Life Stage, immunohistochemistry) PMID:11748140
- vab-15 (Homeobox protein vab-15): (Nematoda Life Stage, in situ reporter) PMID:11333230
- wrt-8 (Warthog protein 8 N-product): (Nematoda Life Stage, in situ reporter) PMID:10523520
